# African Trypanosomiasis

Organism: Homo sapiens
Source: Harmonizome dataset DisGeNET Gene-Disease Associations
Set type: disease
Association: gene-disease associations curated from genetic association studies
Measurement: genetic association by data aggregation from genome-wide association and other genetic association studies

Genes (53):
APBB3, APOL1, CDKN2B, CMTR2, CXCL10, DDOST, DNAH8, DNAJB1, FLNB, GAPDH, GMPS, HLA-G, HP, HPR, IL10, IL1A, IL1RN, IL6, LAMP3, LSAMP, MCF2L, MRPL28, MSR1, NOS2, NR1I2,
NXF1, NXT1, ODC1, PAQR7, PEX16, PRMT1, RMDN1, RMDN2, RMDN3, SARDH, SEC14L2, SERPINA1, SLC9A6, SMUG1, SRA1, SRL, STT3A, STT3B, SUB1, SYBU, TIMM10, TIMM9, TMPRSS11D, TNF, TUT1,
USO1, UTS2R, VSX2

Link: https://www.disgenet.org/browser/0/1/0/C0041228
